epithelial cell migration
Homo sapiens, miEAA, miRPathDB GO Biological process mature

microRNAs (61):
hsa-miR-101-3p, hsa-miR-105-5p, hsa-miR-107, hsa-miR-124-3p, hsa-miR-125a-5p, hsa-miR-126-3p, hsa-miR-128-1-5p, hsa-miR-128-2-5p, hsa-miR-128-3p, hsa-miR-130a-3p, hsa-miR-132-3p, hsa-miR-133b, hsa-miR-135a-5p, hsa-miR-138-5p, hsa-miR-140-5p, hsa-miR-141-3p, hsa-miR-144-3p, hsa-miR-145-5p, hsa-miR-146a-5p, hsa-miR-152-3p, hsa-miR-153-3p, hsa-miR-155-3p, hsa-miR-155-5p, hsa-miR-17-3p, hsa-miR-181a-5p,
hsa-miR-185-5p, hsa-miR-199a-3p, hsa-miR-199a-5p, hsa-miR-19a-3p, hsa-miR-200a-3p, hsa-miR-200b-3p, hsa-miR-200c-3p, hsa-miR-203a-3p, hsa-miR-204-5p, hsa-miR-205-5p, hsa-miR-206, hsa-miR-21-5p, hsa-miR-218-5p, hsa-miR-22-3p, hsa-miR-221-3p, hsa-miR-223-3p, hsa-miR-27a-3p, hsa-miR-27b-3p, hsa-miR-296-5p, hsa-miR-29a-3p, hsa-miR-29b-3p, hsa-miR-31-3p, hsa-miR-31-5p, hsa-miR-34a-5p, hsa-miR-422a,
hsa-miR-424-5p, hsa-miR-429, hsa-miR-497-5p, hsa-miR-503-5p, hsa-miR-518a-5p, hsa-miR-527, hsa-miR-543, hsa-miR-625-3p, hsa-miR-6870-3p, hsa-miR-9-5p, hsa-miR-92a-2-5p
